Organism: Arabidopsis thaliana
Source: AGRIS AtRegNet

Unconfirmed direct targets, activated, PMID 25265867 (1):
VND7

Transcription factor: WRKY39 (AT3G04670)
